dioxygenase activity
Homo sapiens, Harmonizome dataset GO Molecular Function Annotations 2015

Catalysis of an oxidation-reduction (redox) reaction in which both atoms of oxygen from one molecule of O2 are incorporated into the (reduced) product(s) of the reaction. The two atoms of oxygen may be distributed between two different products. (Gene Ontology, GO_0051213)

Link: http://amigo.geneontology.org/amigo/term/GO:0051213
Set type: molecular function

Genes (87):
- ADI1 (acireductone dioxygenase 1)
- ADO (2-aminoethanethiol dioxygenase)
- ALKBH1 (alkB homolog 1, histone H2A dioxygenase)
- ALKBH2 (alkB homolog 2, alpha-ketoglutarate dependent dioxygenase)
- ALKBH3 (alkB homolog 3, alpha-ketoglutarate dependent dioxygenase)
- ALKBH4 (alkB homolog 4, lysine demethylase)
- ALKBH5 (alkB homolog 5, RNA demethylase)
- ALKBH6 (alkB homolog 6, nucleotide demethylase)
- ALKBH7 (alkB homolog 7, RNA demethylase)
- ALKBH8 (alkB homolog 8, tRNA methyltransferase)
- ALOX12 (arachidonate 12-lipoxygenase, 12S type)
- ALOX12B (arachidonate 12-lipoxygenase, 12R type)
- ALOX15 (arachidonate 15-lipoxygenase)
- ALOX15B (arachidonate 15-lipoxygenase type B)
- ALOX5 (arachidonate 5-lipoxygenase)
- ALOXE3 (arachidonate epidermal lipoxygenase 3)
- ASPH (aspartate beta-hydroxylase)
- ASPHD1 (aspartate beta-hydroxylase domain containing 1)
- ASPHD2 (aspartate beta-hydroxylase domain containing 2)
- BBOX1 (gamma-butyrobetaine hydroxylase 1)
- BCO1 (beta-carotene oxygenase 1)
- BCO2 (beta-carotene oxygenase 2)
- CDO1 (cysteine dioxygenase type 1)
- EGLN1 (egl-9 family hypoxia inducible factor 1)
- EGLN2 (egl-9 family hypoxia inducible factor 2)
- EGLN3 (egl-9 family hypoxia inducible factor 3)
- ETHE1 (ETHE1 persulfide dioxygenase)
- FTO (FTO alpha-ketoglutarate dependent dioxygenase)
- HAAO (3-hydroxyanthranilate 3,4-dioxygenase)
- HGD (homogentisate 1,2-dioxygenase)
- HIF1AN (hypoxia inducible factor 1 subunit alpha inhibitor)
- HPD (4-hydroxyphenylpyruvate dioxygenase)
- HPDL (4-hydroxyphenylpyruvate dioxygenase like)
- IDO1 (indoleamine 2,3-dioxygenase 1)
- IDO2 (indoleamine 2,3-dioxygenase 2)
- JMJD1C (jumonji domain containing 1C)
- JMJD6 (jumonji domain containing 6, arginine demethylase and lysine hydroxylase)
- KDM2A (lysine demethylase 2A)
- KDM2B (lysine demethylase 2B)
- KDM3A (lysine demethylase 3A)
- KDM3B (lysine demethylase 3B)
- KDM4A (lysine demethylase 4A)
- KDM4B (lysine demethylase 4B)
- KDM4C (lysine demethylase 4C)
- KDM4D (lysine demethylase 4D)
- KDM4E (lysine demethylase 4E)
- KDM5A (lysine demethylase 5A)
- KDM5B (lysine demethylase 5B)
- KDM5C (lysine demethylase 5C)
- KDM5D (lysine demethylase 5D)
- KDM6A (lysine demethylase 6A)
- KDM6B (lysine demethylase 6B)
- KDM7A (lysine demethylase 7A)
- KDM8 (lysine demethylase 8 (putative))
- OGFOD1 (2-oxoglutarate and iron dependent oxygenase domain containing 1)
- OGFOD2 (2-oxoglutarate and iron dependent oxygenase domain containing 2)
- OGFOD3 (2-oxoglutarate and iron dependent oxygenase domain containing 3)
- P3H1 (prolyl 3-hydroxylase 1)
- P3H2 (prolyl 3-hydroxylase 2)
- P3H3 (prolyl 3-hydroxylase 3)
- P4HA1 (prolyl 4-hydroxylase subunit alpha 1)
- P4HA2 (prolyl 4-hydroxylase subunit alpha 2)
- P4HA3 (prolyl 4-hydroxylase subunit alpha 3)
- P4HB (prolyl 4-hydroxylase subunit beta)
- P4HTM (prolyl 4-hydroxylase, transmembrane)
- PDIA2 (protein disulfide isomerase family A member 2)
- PDILT (protein disulfide isomerase like, testis expressed)
- PHF2 (PHD finger protein 2)
- PHF8 (PHD finger protein 8)
- PHYH (phytanoyl-CoA 2-hydroxylase)
- PHYHD1 (phytanoyl-CoA dioxygenase domain containing 1)
- PIR (pirin)
- PLOD1 (procollagen-lysine,2-oxoglutarate 5-dioxygenase 1)
- PLOD2 (procollagen-lysine,2-oxoglutarate 5-dioxygenase 2)
- PLOD3 (procollagen-lysine,2-oxoglutarate 5-dioxygenase 3)
- POR (cytochrome p450 oxidoreductase)
- PTGS1 (prostaglandin-endoperoxide synthase 1)
- PTGS2 (prostaglandin-endoperoxide synthase 2)
- RIOX1 (ribosomal oxygenase 1)
- RIOX2 (ribosomal oxygenase 2)
- TDO2 (tryptophan 2,3-dioxygenase)
- TET1 (tet methylcytosine dioxygenase 1)
- TET2 (tet methylcytosine dioxygenase 2)
- TET3 (tet methylcytosine dioxygenase 3)
- TMLHE (trimethyllysine hydroxylase, epsilon)
- TYW5 (tRNA-yW synthesizing protein 5)
- UTY (ubiquitously transcribed tetratricopeptide repeat containing, Y-linked)
